# NONHSAG049122

Organism: Homo sapiens
Source: miEAA, NPInter mature

microRNAs (6):
- hsa-miR-34a-3p
- hsa-miR-34c-5p
- hsa-miR-449a
- hsa-miR-449b-3p
- hsa-miR-491-3p
- hsa-miR-7-2-3p
